Organism: Arabidopsis thaliana
Source: Gene Ontology annotations
Aspect: molecular function
Evidence codes: IBA biological aspect of ancestor; IEA electronic annotation; IGI genetic interaction

Genes annotated directly (4):
- AT5G14850: enables, IGI with SGD:S000003110 PMID:24963069
- AT1G16570 (UDP-Glycosyltransferase superfamily protein): enables, IEA; IBA
- PNT1: enables, IBA
- ALG3 (asparagine-linked glycosylation 3): enables, IEA

Further genes annotated to more specific terms (22):
- ALG12 (homolog of asparagine-linked glycosylation 12)
- AT1G11880 (transferases, transferring hexosyl groups)
- AT1G78800 (UDP-Glycosyltransferase superfamily protein)
- ATCSLA09 (Nucleotide-diphospho-sugar transferases superfamily protein)
- ATCSLA15 (Nucleotide-diphospho-sugar transferases superfamily protein)
- CSLA01 (cellulose synthase-like A01)
- CSLA02 (cellulose synthase-like A02)
- CSLA03 (cellulose synthase-like A3)
- CSLA07 (cellulose synthase like)
- CSLA10 (cellulose synthase-like A10)
- CSLA11 (cellulose synthase like A11)
- CSLA14 (cellulose synthase like A14)
- CSLD2 (cellulose-synthase like D2)
- CSLD3 (cellulose synthase-like D3)
- CSLD5 (cellulose synthase-like D5)
- DPMS1 (Nucleotide-diphospho-sugar transferases superfamily protein)
- DPMS2 (dolichol phosphate-mannose biosynthesis regulatory protein-like protein)
- DPMS3 (dolichol-phosphate mannosyltransferase-like protein)
- EBS3
- LEW3 (UDP-Glycosyltransferase superfamily protein)
- MSR1 (O-fucosyltransferase family protein)
- MSR2 (O-fucosyltransferase family protein)

GO term: mannosyltransferase activity
Catalysis of the transfer of a mannosyl group to an acceptor molecule, typically another carbohydrate or a lipid.
Identifier: GO:0000030
Parent terms: is a hexosyltransferase activity
Child terms with annotated genes: alpha-1,6-mannosyltransferase activity (3); alpha-1,2-mannosyltransferase activity (3); alpha-1,3-mannosyltransferase activity (2); GPI mannosyltransferase activity (2); dolichyl-phosphate beta-D-mannosyltransferase activity (3); beta-1,4-mannosyltransferase activity (14); alpha-1,4-mannosyltransferase activity (1); GlcNAc(2)-PP-Dol mannosyltransferase activity (5)
